tyrosinemia type II
Rattus norvegicus, Rat Genome Database disease ontology annotations

A tyrosinemia that has material basis in deficiency of hepatic tyrosine aminotransferase located in the liver and is characterized by keratitis, painful palmoplantar hyperkeratosis, mental retardation, and elevated serum tyrosine levels.

Identifier: DOID:0050725
Synonyms: hereditary tyrosinemia type II; oculocutaneous tyrosinemia; Richner-Hanhart syndrome; Richner-Hanhart syndromes; Richner-Hanhart syndrome, tyrosinosis, oculocutaneous type; type 2 tyrosinemia
Parent terms: is a skin disease; is a liver disease; is a tyrosinemia
Evidence codes: ISO sequence orthology

Genes annotated directly (1):
- Tat (tyrosine aminotransferase): ISO from OMIM; ISO from ClinVar PMID:1357662
